GO term: enoyl-[acyl-carrier-protein] reductase (NADH) activity
Species: Arabidopsis thaliana
Database: Gene Ontology annotations
Description: Catalysis of the reaction: a 2,3-saturated acyl-[ACP] + NAD+ = a (2E)-enoyl-[ACP] + H+ + NADH.
Identifier: GO:0004318
Parent terms: is a enoyl-[acyl-carrier-protein] reductase [NAD(P)H] activity
Aspect: molecular function
Evidence codes: IBA biological aspect of ancestor; IEA electronic annotation; IGI genetic interaction

Genes annotated directly (1):
- MOD1 (NAD(P)-binding Rossmann-fold superfamily protein): enables, IGI with SGD:S000000230 PMID:32245791; IEA; IBA
